Term: lens
Species: Mus musculus
Database: TISSUES (Jensen lab), knowledge channel; confidence from 1 to 5
Description: A highly transparent biconvex lens-shaped or nearly spherical body in the eye that focuses light rays (as upon the retina).
Identifier: BTO:0000723
Parent terms: part of eye
Child terms with annotated genes: lens epithelium (4)
Aspect: BrendaTissueOBO

Genes annotated directly: confidence 4, UniProtKB-RC (6):
Crygf Mif Ybx1 Zfp354a Zfp46 Zfp62

Further genes annotated to more specific terms (4):
Clcn3, Hivep1, Kcnj2, Trpc1
